Organism: Homo sapiens
Source: Harmonizome dataset ENCODE Transcription Factor Binding Site Profiles
Set type: transcription factor binding site profile
Association: gene-transcription factor binding site profile associations by binding of transcription factor near transcription start site of gene in cell line
Measurement: transcription factor DNA-binding by ChIP-seq

Genes (1250):
EFCAB13 MCCC1 REXO4 FANCL RNF2 PUM1 RTL10 MFAP3 TEX19 ULBP1 MIR3655 ZBTB40 ZNF37A ECHDC3 PSMC1 ZNF35 CDIN1 GGACT MLF1 COX7A2 RNF149 H3C1 CAPN7 SNX14 SDF2L1
HES6 FAM133B MRPL18 SRSF9 HDAC4 MAN1A2 PGD CBLL1 ZNF280B KAT5 ZNF239 GLO1 CCDC116 TXLNA NFXL1 GCHFR TM4SF19 RPP40 VIM PJVK CCDC126 BATF3 AURKAIP1 FBXW11 IER5
SH3YL1 MAT2A PCM1 IGF2BP2 C5orf63 IGF1R ASAH2B ZNF22 TMEM70 ZNF561 LRIF1 LOC100507557 TIGD1 UBE2Q1 TASOR2 NMI PPP1R12C TCF24 FMNL3 NDC1 MIR1247 TIGD7 KRABD3 SNRPB2 ZNF805
SNX19 LOC284023 IFT56 MGC72080 MRPS30 MRPL3 TNFRSF10A SECTM1 ACTN2 ABCA17P EZR OXR1 AP3M2 ICAM4 GRK4 HMX3 TCAIM ZNF398 CDKL3 TMEM216 FZD9 NUP58 MST1P2 DMRTB1 SNAP29
RBM33 ABCB8 LOC728752 PALB2 STT3B WDSUB1 SFSWAP DNAJB6 PRMT3 NOC3L VPS29 SLC25A4 ETNK1 ZNF780A SLC25A38 CASD1 ESCO2 UBE2G2 EIF2B3 LONRF2 ADNP RBPJ SLC19A2 MIR4683 MSMO1
LSR GABPB1 CENPF PBLD TSGA10 ZFP41 GCC1 CFDP1 ZNF518A PC MIR4273 SLC30A1 RAB32 SYNGAP1 FYRD1 PET117 SP3 CR2 MAP3K12 ZNF300 ZNF180 TRAK2 SIVA1 DUS3L ATR
DDX50 CHST2 AGPS FNDC3A CYP51A1 RASAL2 SNF8 CDC45 SELENOK CASP2 PARP6 IK RRP15 CCDC85C DBP FOXL2 PEX2 DMAC2L CDC27 NUP153 JUN SEC14L1 TATDN2 ZNF428 SYPL1
EIF3B ZKSCAN2 DBF4 MACROH2A1 UFD1 AVEN FKBP9 ANGEL2 MZT1 ALKBH3 BARHL2 C10orf88 KDM3B COL6A4P1 C14orf39 GPR180 WDR11 ZNF684 ENOSF1 ZNF350 PRSS38 CROCCP2 TMEM168 KPNA3 FEM1B
DEK CDK20 AATF SCAF11 EIF4E2 AIP EIF2D SLC33A2 ELOVL2 LEMD3 LARP1B PNPLA4 RBAK-RBAKDN PPIL6 CITED2 MLXIP LRRC8B SNX16 ZNF816 ARF4 LAPTM4B FNIP1 ZNF671 PTPN4 TCF12
COLGALT2 SNRPE EZH2 PLLP TMEM268 XKR9 RBM12B CYREN ZNF485 PHLPP1 DPH6 BSDC1 NEFH C15orf40 TPTEP1 BCAS2 STK38L SSU72 ZNF8 MSL3B DCLRE1B C2orf76 MIR663B GTF3C4 BORA
KIF2A KLF11 TBC1D13 FAAH ZNF669 ZFP36L2 NRBF2 MPLKIP ERRFI1 ATL3 MAGOH STRADB TNFRSF10A-DT BCR PPP1R3B LIMD1 PTP4A1 PDE12 MPZL3 PER3 XYLB DIABLO L2HGDH ETFDH RANBP3
C2CD3 RAD52 STAG3 UHRF2 TRIM4 SOHLH2 GTF3A PGGT1B BLOC1S6 TOMM5 NOS3 ZNF12 B3GALT6 NALF1 ZNF174 VPS13C SRFBP1 XK RASL11B TBC1D19 DCTN5 TMEM109 CTPS1 TRIAP1 SSR4P1
RSL24D1 MAGEB2 FAM53A VANGL1 POGLUT3 COA7 DCPH1 FZD8 FAM153CP SNORA61 ZNF850 ZSCAN25 ZNF426 CMTR2 ZNF582 SMIM11 ACP1 C6orf52 YDJC ZCWPW1 PA2G4 MTHFS LOC100288181 KDM7A CAPRIN2
C6orf120 LAMTOR1 LOC100507564 CD47 MAP3K5 PAQR9 SOCS1 KPNA4 ZNF331 BAGE5 LZTR1 TMEM44 VTA1 ATG4C GCFC2 GPC6 PMVK ZNF302 E2F6 ACOX3 ACVR2B DMAP1 ZNF551 MRTO4 HDAC2
ZNF32 CCT8 DERL2 EEFSEC EI24 DDX11L2 MLH1 SLC25A40 PRMT6 ZBED11 C15orf61 ARFGAP3 NBN SEPT5-GP1BB TRMT44 TMEM59 DBI PDE3B ZNF569 LAMB1 YPEL3 CRKL TOR4A SEPTIN11 LRRC28
VRK3 IMPACT PSMA1 TTI1 ODR4 TPK1 ZC3HAV1 ZNF391 HNRNPUL2 IFT70A ATP2A1 TUBGCP3 ARL2-SNX15 AIF1L AHCYL2 DDHD1 SLC25A28 CDCA7 CCNJ TUG1 MRPL40 MIS12 ZFYVE9 LINC00526 AFF4
TSEN15 ZNF554 SLMO2-ATP5E KLF9 SACK1D NETO2 DHX40 SMPD2 GP1BB GGCT CCDC90B ZNF816-ZNF321P MIR9-3 FUT2BP TCERG1 TIGD2 CHCHD5 MTHFD2 THAP11 ZNF212 PRELID3B RNF130 THOP1 VDAC3 NEMP2
SLC37A3 TTC3 TMEM267 IRF2BP2 STARD9 DNAAF2 RANBP2 METTL2B RNF6 MIS18BP1 URGCP E2F5 NKX3-2 TES RPS15A ZNF354A DYNLT2 CDK11B SMG7 ARPP19 TRA2B NUDT15 HUS1 DDX18 EIF5A2
MARCHF3 GPC5 THAP5 GNB1L LDAH ARHGAP4 REEP3 SLC25A13 PHAX IPO7 UTP3 BCOR TSLIG3B NADK2 RAB12 PPT1 PUS7 RNU11 TRIM37 GPC2 M6PR ARFRP1 ARL2BP FBXO4 TTC23L
CCNT1 INTS4 DNPH1 DGCR8 VKORC1 GEMIN5 SLC35B2 LOC153684 ZNF354B CYP4V2 ATP5PF SH2D4B ZNF226 NDUFB2 WDR27 FZD5 RC3H2 HSPA9 PIP4K2A ZNF830 MSL2 SOCS2 WRNIP1 NEK3 AURKC
KLHL17 STAM2 IFT22 NUDT8 LINC01465 QKI RIF1 MTERF1 MEPCE C9orf43 REPIN1 DNAH14 S100A4 SDAD1 RAD9B ZNF197 C7orf25 MAPT ST3GAL3 SKA3 ZNF547 ST20-MTHFS MIF4GD GPHN SCARNA2
CTDSPL ZNF583 GTF2H1 SLC25A36 OTUD4 ZNF783 VPS16 GTF3C3 BAGE2 ST20-AS1 TEX28 GALNT11 SNHG20 JMJD8 CEP72 RAP2B TOMM40 SGO1 ZNF263 BAIAP2L1 SUPT3H TRIM44 MIR193A BMP8A EIF4EBP1
PDIA4 LTO1 PCNA-AS1 SLC44A1 TAF4B SNORA16A ZNF292 RALBP1 SMG7-AS1 ZNF274 AP4B1 LOC285074 BAGE3 HMGN3 LOC728739 HECTD2 RAB4A CACYBP MYLIP RABGAP1 NUF2 SFT2D2 FAF1 SCNM1 LRRC61
MAPK1 SLC9B1 MCM3AP MIR3191 EXD1 ATG5 PRKRA VMA21 UBLCP1 CSTF2 CCNE2 HNRNPF ASCL2 TRDMT1 LACTB2 CREBL2 POLR3G MEG3 ZNF117 GABPA FAR1 HES4 ZNF280C MFAP3L THAP7
PIGZ MUL1 DHDDS POC1B TEX22 MNS1 CCR10 EPM2A CNIH1 LAMP1 KEAP1 LRP12 ZNF644 MIR4781 RPA2 QTMAN TAF7 PSMD4 CDKN1C SRRM2 TTLL11 ZMYM6 LMBRD2 GK5 RSBN1
ZNF266 CSTF2T PPIL2 FMC1 TRPM7 CAMTA1 CPEB1 ZNF181 SNX5 AKR1E2 GLB1L2 GATC CISD2 SSR1 RBM43 EAF1 ESF1 NAXD DLD ATF7IP2 DMXL1 HSF2BP TPRKB ETS2 THUMPD3
NR1D2 DCAF16 FOXD3 PDZD8 NAGK TMCO1 FH SEM1 KLF4 CCDC88C OSTM1 CPQ POLDIP3 MIR3190 IRX5 NSD3 DEPDC7 SYCP2 TRIM59 BSG GNPDA2 TMEM106B MIR4750 ZNF282 TSSC4
MPDU1 EXO5 SAR1A PTP4A2 TMEM243 PIGW UCHL5 HIPK2 LOC729506 POU4F1 ZNF221 TNFRSF8 MEN1 STX16-NPEPL1 ARMC6 PPCS C2orf69 PMM2 TMEM186 SNRPD1 TTC9C ZNF501 H4C1 LOC100130950 RGS2
METTL25 ACHE RP9P BAGE4 MSH2 ZFP69 ZNF44 CEP295 ADI1 ZP3 ARL4A CYB561 CCDC112 WT1-AS PRSS30P ATP5MC2 LEP AMACR PRAME ZYG11A NAPEPLD NME6 FIBCD1 GNL3L PRKDC
AKAP10 YBEY COX16 RO60 SLC7A5P2 RHEB MRPL17 RPP25 DICER1-AS1 ELOC APOBEC3B RPL15 TARBP2 ERCC6L2-AS1 RPF1 SKAP2 NPL DERL3 PLA2G15 RNASEH2C LUC7L2 SRSF10 EIF4H ZNF594 UBE2D2
DICER1 DNLZ CHRAC1 SETD4 EXOC2 AGGF1 MKRN1 CBS KLHDC9 MICOS13 ERCC6L2 TPR ST20 UTP11 ACTR3C ZNF134 ARB2A AP1AR HLTF VPS26C SND1 GUSB LRRC56 HIRA PSMD5
ASH2L RAB3GAP2 SLC25A46 TTC33 TBC1D15 SCAND1 CCDC25 NUDCD1 LYSMD1 TBXAS1 WDR74 RAB5A CCAR2 ATP6V0E2 TRIM68 CDK11A WDR48 HSD11B1L POT1 CHP1 KPNB1 KHSRP PRKAR1B SMIM12 TOMM20
SEC22B ARL14EP MBLAC2 RPL31 SEH1L FOXRED2 GORASP2 DUSP22 MIR17HG LOC100130691 CERS6 STK25 KIF15 ZNF420 SRSF1 MMAA BBS5 MGA OXCT1 DISP1 HLF FBXL17 MTR LOC286190 GSDMD
CPD CDKN2AIP TRMT2A ENKUR BRCA2 TUBGCP5 PRECSIT ZNF75A DGCR6L LOC648691 MYO19 C12orf57 AUP1 POLE3 TSLIG1 ADARB1 ZCCHC7 DLK2 XPOT ESCO1 EIPR1 ARL2 ENOPH1 TMBIM4 SIKE1
MED23 WDR36 PPA2 ELAVL3 MCM4 FKBP10 ANXA2R PKP4 TRMT61B ERMARD RNF13 C1orf74 PRMT7 ZNF566 TOP3B MTX2 NUP214 POLR2M MFN1 DNAJC11 KBTBD7 UBE2D4 RIC8B USPL1 METTL6
SNORA14B NCAPG DNAAF5 DGKE PPIA SEPSECS PPP3CC UMPS ACP5 TAMM41 POLE4 SLC7A6OS TMEM80 RRS1 TMEM33 TERC SLC38A1 C1orf53 TCP1 SLC35B4 RGL2 CENPS-CORT TMEM185B BAGE EXOC3-AS1
ZFR ZNF570 ZNF718 FAM114A2 SNORA80B CCPG1 SFMBT2 LCMT2 SP9 SP5 STMP1 RNU6ATAC RPS13 CKLF NOP14 LNPK ZNF280D PIGP FANK1 FEM1C CCDC59 ZNF37BP SLBP SNIP1 ALDH5A1
HNRNPUL2-BSCL2 KLHL22 ZNF767P RBM12B-AS1 LOC100287042 DARS1 CCDC177 SEC61A1 ARL6 LOC642236 UBE2D3 FBXL5 THEM4 SRP9 ZNF639 ABCC4 ARHGEF10 ZNF425 EPM2AIP1 CLPB ZNF215 PIK3R3 NOP10 RNF32 MELTF-AS1
AAR2 NSUN5 ABHD5 PPIF ZNF22-AS1 ARMC3 FOXL2NB KCNQ5 TKTL1 ARL6IP1 YTHDF2 NBPF1 SETMAR RPL41 RRP1B CFAP97 FSCN1 GABPB1-IT1 ACTL8 EMC1 MIR760 B3GALNT2 RAMAC SNORA44 KRR1
RGCC RPS7 ENY2 PPP1R3E LOC100132356 ZNF473 CALU PPME1 RPIA IVNS1ABP N4BP2L2 HNRNPH3 ADSS2 KIF20B TLR5 OR1F1 TTC23 C1orf159 YPEL1 MCIDAS ESYT2 PCED1A PARP12 ST6GAL1 PEX7
ANKRD30BL GPR155 SLC33A1 FAM216A MORC2 HTRA2 ARHGAP22 TIPARP-AS1 NRDE2 ABCA3 ZNF595 HEXA FRG1BP SDF4 ZNF580 ACBD6 SENP1 CCT6B ROPN1L GTF3C5 CLCN7 LCLAT1 GRPEL2 IFT88 MRPS33
GPR176 ZNF74 C2CD5 KIAA1586 DDX31 MINDY3 THEM6 CKLF-CMTM1 ZNF304 PFKM TEAD3 RNF4 PDE7A SUGCT CPPED1 UBE4A TTC14 AEBP2 CCDC71L WDR33 PSMD7 ZSCAN32 HOXC13 NDUFAF5 ZNF283
DLX1 TEX30 METTL2A P3H4 CCNT2 PAK1IP1 SNAI1 SAGE1 ZGPAT OR4K17 COL9A2 UBE2V2 PPID WTAP ACYP2 C4orf46 MRPL57 CCDC71 SGTA CRELD1 MSANTD2 HBQ1 THAP7-AS1 RGS5 MBTPS1
HLCS NCR3LG1 BMP8B SNHG12 PI4KA HNRNPDL ADO TRNT1 LINC01194 GOLIM4 KDM3A HDHD5-AS1 ZNF786 USP1 GINS3 MAPDA CUTA MLYCD FDFT1 AGPAT5 RFC1 ZNF518B DYNLRB2 RYBP RBM14
MIRLET7I CYP2R1 ZNF780B RBM20 CCDC148 ZNF785 RANBP1 HEMK2 AZI2 CBX1 TUBB6 DEAF1 AK2 MCCC2 ENO1 DYNLL1 TASOR MIR663A CEP41 CENPS VPS36 BCL2L11 MAB21L2 TRIM45 ZNF746
GSPT1 DIO3 FUT4 THNSL1 ATP9B TCEANC2 MESTIT1 FRG1 FAM217B SNORD54 DNAJB9 SCARNA16 RELN WASL ERICH6 TRAPPC12 TM4SF19-DYNLT2B SIX4 TRIP4 KIAA1143 LIPT1 KLHL20 TRAPPC8 SUGP2 GALNT4
NUP210 GNB4 NOL7 GFUS MTMR9 CHCHD2 TBCD FAN1 AGK LOC645513 IWS1 RNF32-DT RPS20 RBM14-RBM4 INSIG1 CAHM LZTFL1 RMND1 SPRY1 C2CD2 ISL2 MAPK14 LOC100630918 PTMA TIPARP
ZNF614 MPHOSPH6 CRBN SUMO3 MORF4L2 ISG15 TMED1 LINC00265 BOD1L1 GOPC PPIH CMPK2 EDEM1 TRAM1 LTV1 HRAS ANP32B COMMD2 DUSP23 BMS1 RNU12 POC1B-GALNT4 PRIM2 ODC1 DUSP4
ENO1-AS1 RNU4ATAC TRANK1 CYP20A1 ZMYND12 SEPTIN7 TRAPPC2B SKP2 HPS5 RBBP4 TWSG1 MGME1 LOC145783 MBOAT2 GPN3 KCNQ1OT1 RBAK SDHAF3 COMMD10 WT1 RPRD1B SELENOO NDUFA2 COQ8A SCRIB
NKIRAS1 ZNF542P NUDT19 SRP19 PPM1F NUP42 SSBP1 STX16 ZNF562 FUCA2 SNX18 YTHDC1 KBTBD6 HEXA-AS1 LOC100287944 AGBL3 EXOC3 SPHK1 C1orf35 AKAP11 RAD50 NUDCD3 CLDN12 TOLLIP BLOC1S4

Gene list: SETDB1_K562_hg19_3
